Relations of Homo sapiens WASHC2A in curated interaction databases, through Pathway Commons

WASHC2A interacts with AATK (IntAct/BioGRID) [PMID 35384245]; ACBD5 (BioGRID) [PMID 34079125]; ACTB (BioGRID) [PMID 34079125]; ACTC1 (BioGRID) [PMID 30890647]; ACTG1 (BioGRID) [PMID 35271311]; ACTR3 (BioGRID) [PMID 34079125]; AMOT (BioGRID) [PMID 34079125]; ANKFY1 (BioGRID) [PMID 22863883]; ANKRD27 (IntAct) [PMID 20923837]; AP3B1 (BioGRID) [PMID 35831314]; ARHGEF1 (BioGRID) [PMID 35831314]; ARHGEF2 (BioGRID) [PMID 35831314]; ARIH1 (BioGRID) [PMID 35831314]; BET1 (IntAct/BioGRID) [PMID 29568061]; BORCS6 (BioGRID) [PMID 34079125]; BTRC (BioGRID) [PMID 25900982]; CAPZA1 (BioGRID) [PMID 33961781, 35831314]; CAPZA2 (IntAct/BioGRID) [PMID 26186194, 26496610, 28514442, 33961781]; CAPZB (BioGRID) [PMID 33961781, 35271311, 35831314]; CCDC22 (IntAct) [PMID 25355947]; CCDC93 (IntAct) [PMID 25355947]; CCP110 (IntAct/BioGRID) [PMID 26638075]; CENPJ (IntAct/BioGRID) [PMID 26638075]; CEP128 (IntAct/BioGRID) [PMID 26638075]; CEP152 (IntAct/BioGRID) [PMID 26638075].
WASHC2A interacts with CFTR (IntAct) [PMID 36012204]; CLTC (BioGRID) [PMID 35831314]; CNTRL (IntAct/BioGRID) [PMID 26638075]; COMMD1 (IntAct) [PMID 25355947]; CPLX2 (IntAct/BioGRID) [PMID 28514442]; DCTN2 (BioGRID) [PMID 34079125]; DDX10 (BioGRID) [PMID 35831314]; DNA2 (IntAct/BioGRID) [PMID 28514442]; DNAJC13 (BioGRID) [PMID 35271311]; DNAJC2 (BioGRID) [PMID 33957083]; DNM2 (BioGRID) [PMID 35831314]; DOCK7 (BioGRID) [PMID 35831314]; DUSP16 (BioGRID) [PMID 33961781]; DYRK2 (IntAct) [PMID 32707033]; EIF3I (BioGRID) [PMID 35831314]; EZR (IntAct/BioGRID) [PMID 29568061]; FBF1 (IntAct/BioGRID) [PMID 26638075]; FGFR1 (IntAct/BioGRID) [PMID 35384245]; FGFR2 (IntAct/BioGRID) [PMID 35384245]; FKBP15 (BioGRID) [PMID 33961781, 35831314]; FOXO1 (BioGRID) [PMID 36964488]; GOLGA1 (BioGRID) [PMID 34079125]; GSK3A (BioGRID) [PMID 36779422]; GSK3B (BioGRID) [PMID 36779422]; GTF2F1 (BioGRID) [PMID 35831314].
WASHC2A interacts with GTSE1 (IntAct/BioGRID) [PMID 26496610]; HOOK1 (BioGRID) [PMID 28718761]; HOOK3 (BioGRID) [PMID 28718761]; IFITM1 (BioGRID) [PMID 34709727]; IFITM3 (BioGRID) [PMID 34709727]; IRF5 (IntAct/BioGRID) [PMID 35140242]; KBTBD4 (BioGRID) [PMID 33417871]; KCNK3 (IntAct) [PMID 36012204]; LAMP2 (BioGRID) [PMID 34079125]; LAMTOR1 (BioGRID) [PMID 34079125]; LTN1 (BioGRID) [PMID 29540532]; MLF1 (IntAct/BioGRID) [PMID 26186194, 28514442]; NEDD4 (BioGRID) [PMID 35831314]; NTRK1 (BioGRID) [PMID 25921289]; NTRK3 (IntAct/BioGRID) [PMID 35384245]; OFD1 (IntAct/BioGRID) [PMID 26638075]; PAAF1 (BioGRID) [PMID 22863883]; PIN4 (BioGRID) [PMID 35271311]; PLEKHA4 (BioGRID) [PMID 31091453]; PPM1G (BioGRID) [PMID 35831314]; PPP6R3 (BioGRID) [PMID 35831314]; RAB11A (BioGRID) [PMID 37232246]; RAB25 (BioGRID) [PMID 37232246]; RAB4A (BioGRID) [PMID 34079125]; RAB5A (BioGRID) [PMID 34079125].
WASHC2A interacts with RAB7A (BioGRID) [PMID 34432599]; RAB9A (IntAct/BioGRID) [PMID 29568061, 34079125]; RICTOR (BioGRID) [PMID 35973513]; ROCK1 (BioGRID) [PMID 22863883]; ROCK2 (BioGRID) [PMID 22863883]; RPGRIP1L (IntAct/BioGRID) [PMID 26638075]; RPLP0 (BioGRID) [PMID 35831314]; SASS6 (IntAct/BioGRID) [PMID 26638075, 34079125]; SCLT1 (IntAct/BioGRID) [PMID 26638075]; SELENOH (BioGRID) [PMID 33961781]; SNX27 (BioGRID) [PMID 34315543]; SOX2 (IntAct/BioGRID) [PMID 23667531]; SPTAN1 (IntAct/BioGRID) [PMID 30021884]; SRRM2 (BioGRID) [PMID 35831314]; SSX2IP (IntAct/BioGRID) [PMID 26638075]; STAU1 (BioGRID) [PMID 36232890]; STK38L (IntAct) [PMID 30108113]; STX6 (BioGRID) [PMID 34079125]; STX7 (BioGRID) [PMID 34079125]; SUPT5H (BioGRID) [PMID 35831314]; TAF6 (BioGRID) [PMID 35831314]; TBC1D5 (BioGRID) [PMID 22354992]; TCEANC2 (IntAct/BioGRID) [PMID 28514442]; TGOLN2 (IntAct/BioGRID) [PMID 29568061]; TOP3B (BioGRID) [PMID 35748872].
WASHC2A interacts with TRIM67 (BioGRID) [PMID 36215168]; TWF1 (IntAct) [PMID 20360068]; U2SURP (BioGRID) [PMID 35831314]; UBE2M (BioGRID) [PMID 28581483]; UBR4 (BioGRID) [PMID 35831314]; VAPB (IntAct/BioGRID) [PMID 30021884]; VIRMA (BioGRID) [PMID 29507755]; VPS26A (IntAct/BioGRID) [PMID 26496610]; VPS26B (IntAct/BioGRID) [PMID 26496610]; VPS29 (BioGRID) [PMID 35271311]; VPS33B (BioGRID) [PMID 29778605]; VPS35 (IntAct/BioGRID) [PMID 24980502, 25355947, 35271311]; VPS35L (IntAct) [PMID 25355947]; WASH3P (BioGRID) [PMID 33961781]; WASH6P (BioGRID) [PMID 33961781]; WASHC1 (BioGRID) [PMID 22939629]; WASHC2C (BioGRID) [PMID 33961781]; WASHC3 (IntAct/BioGRID) [PMID 22939629, 28514442, 33961781, 35831314]; WASHC4 (BioGRID) [PMID 22939629, 33961781, 35831314]; WASHC5 (IntAct/BioGRID) [PMID 22939629, 28514442, 29778605, 33961781, 35831314]; XPO1 (BioGRID) [PMID 26673895]; ZRANB1 (BioGRID) [PMID 35944360].
WASHC2A is in a complex with AP3B1 (CORUM) [PMID 23676666]; ARHGEF1 (CORUM) [PMID 23676666]; ARHGEF2 (CORUM) [PMID 23676666]; CAPZA1 (CORUM) [PMID 23676666]; CAPZB (CORUM) [PMID 23676666]; CLTC (CORUM) [PMID 23676666]; DNM2 (CORUM) [PMID 23676666]; DOCK7 (CORUM) [PMID 23676666]; FKBP15 (CORUM) [PMID 23676666]; NEDD4 (CORUM) [PMID 23676666]; PI4K2A (CORUM) [PMID 23676666]; WASH2P (IntAct) [PMID 14681455, 18159949, 23721880]; WASH3P (IntAct) [PMID 14681455, 18159949, 23721880]; WASH4P (IntAct) [PMID 14681455, 18159949, 23721880]; WASH6P (IntAct) [PMID 14681455, 18159949, 23721880]; WASHC1 (IntAct) [PMID 14681455, 18159949, 23721880]; WASHC3 (IntAct) [PMID 14681455, 18159949, 23721880]; WASHC4 (IntAct/CORUM) [PMID 14681455, 18159949, 23676666, 23721880]; WASHC5 (IntAct/CORUM) [PMID 14681455, 18159949, 23676666, 23721880].